# yellow ommatidium

Organism: Drosophila melanogaster
Source: FlyBase phenotype annotations (phenotypic class, or the anatomical structure affected)

Ommatidial subtype with stochastic distribution throughout the retina making up about 70% of all non-dorsal margin ommatidia. This ommatidial subtype is specialized to detect longer wavelengths (far UV + green).

Genes whose perturbation gives this phenotype (2):
- ss (spineless): ss<D115.7> (somatic clone) PMID:16525464; ss<D115.7> PMID:16525464
- rho (rhomboid): rho<GMR.Exel> PMID:19261861

Further genes annotated to more specific terms (7):
- sev (sevenless)
- melt (melted)
- wts (warts)
- hpo (hippo)
- sav (salvador)
- Egfr (Epidermal growth factor receptor)
- BEAF-32 (Boundary element-associated factor of 32kD)

Identifier: FBbt:02000001
Parent terms: is a ommatidium
Child terms with annotated genes: photoreceptor cell R8 of yellow ommatidium (7); photoreceptor cell R7 of yellow ommatidium (2)
